diphthine methylesterase activity
Bos taurus, Gene Ontology annotations

Catalysis of the reaction: diphthine methyl ester + H2O = diphthine + H+ + methanol.

Identifier: GO:0061685
Parent terms: is a carboxylic ester hydrolase activity
Aspect: molecular function
Evidence codes: IEA electronic annotation

Genes annotated directly (1):
- DPH7 (diphthamide biosynthesis 7): enables, IEA
